Organism: Caenorhabditis elegans
Source: Alliance of Genome Resources disease annotations
Evidence codes: IEA electronic annotation

Associated genes (13):
- best-3 (Bestrophin homolog): implicated via orthology, IEA based on Best1 (Mmu)
- best-7 (Bestrophin homolog): implicated via orthology, IEA based on Best1 (Mmu)
- best-21 (Bestrophin homolog): implicated via orthology, IEA based on Best1 (Mmu)
- best-2 (Bestrophin homolog 2): implicated via orthology, IEA based on Best1 (Mmu)
- best-22 (Bestrophin homolog;Bestrophin homolog 22): implicated via orthology, IEA based on Best1 (Mmu)
- best-24 (Bestrophin homolog 24): implicated via orthology, IEA based on BEST1 (Hsa)
- best-1 (Bestrophin homolog 1): implicated via orthology, IEA based on Best1 (Mmu)
- best-17 (Bestrophin homolog 17): implicated via orthology, IEA based on Best1 (Mmu)
- best-20 (Bestrophin homolog): implicated via orthology, IEA based on Best1 (Mmu)
- best-15 (Bestrophin homolog 15): implicated via orthology, IEA based on Best1 (Mmu)
- best-4 (Bestrophin homolog): implicated via orthology, IEA based on Best1 (Mmu)
- best-5 (Bestrophin homolog 5): implicated via orthology, IEA based on Best1 (Mmu)
- best-18 (Bestrophin homolog;Bestrophin homolog 18): implicated via orthology, IEA based on Best1 (Mmu)

Disease: bestrophinopathy
A macular degeneration that is characterized by central vision loss, an absent electrooculogram light rise and a reduced electroretinogram, has material basis in autosomal recessive inheritance of homozygous or compound heterozygous mutation in the BEST1 gene on chromosome 11q12.
Identifier: DOID:0050662
Synonyms: ARB; autosomal recessive bestrophinopathy
Parent terms: is a macular degeneration; is a retinal disease; is a Hereditary Eye Diseases
